Organism: Drosophila melanogaster
Source: Gene Ontology annotations
Aspect: biological process
Evidence codes: IEP expression pattern; IMP mutant phenotype

Genes annotated directly (6):
- BomBc1 (Bomanin Bicipital 1): involved in, IEP PMID:36322050
- BomS1 (Bomanin Short 1): involved in, IMP PMID:36322050
- BomS3 (Bomanin Short 3): involved in, IEP PMID:36322050
- BomS4 (Bomanin Short 4): involved in, IMP PMID:36322050
- BomS6 (Bomanin Short 6): involved in, IMP PMID:36322050
- Myd88 (Myd88): involved in, IMP (part of Toll signaling pathway) PMID:36322050

GO term: response to mycotoxin
Any process that results in a change in state or activity of a cell or an organism (in terms of movement, secretion, enzyme production, gene expression, etc.) as a result of a mycotoxin stimulus. A mycotoxin is a toxic chemical substance produced by fungi.
Identifier: GO:0010046
Parent terms: is a response to toxic substance
